# UDP-glucose 4-epimerase activity

Organism: Candida albicans SC5314
Source: Gene Ontology annotations
Aspect: molecular function
Evidence codes: IBA biological aspect of ancestor; IGI genetic interaction

Catalysis of the reaction: UDP-glucose = UDP-galactose.

Genes annotated directly (1):
- GAL10 (bifunctional UDP-glucose 4-epimerase/aldose 1-epimerase): enables, IGI with SGD:S000000223 PMID:17178245; IBA

Identifier: GO:0003978
Parent terms: is a racemase and epimerase activity, acting on carbohydrates and derivatives
